# PMC5303304-13073 2017 407 MOESM3 ESM.xlsx-mycn-sy5y-se Single 24DMSO Vs 2-Table S2 Genes Differentially Expressed By 24H RA Treatment DE Comparison With SY5Y-MYCN Control Cells MYCN

Organism: Homo sapiens
Source: Enrichr library Rummagene transcription factors
Set type: gene sets mined from supplementary tables of open-access papers
Resource: https://rummagene.com/

Genes (647):
ABCA1, ABCA12, ABCB1, ABCC8, ABCD1, ABTB2, ACTB, ACTG1, ACTN2, ADAMTS1, ADAMTS14, ADAMTS17, ADAMTS2, ADAMTS9, ADARB2, ADCYAP1R1, ADD3, ADGRE2, ADGRE5, ADGRL3, AGRN, AGTR1, AHNAK, AK4, AK4P3,
AK5, ALDH1A3, ALDH1L1, ALDOA, ALDOC, ALK, ALKBH8, ANGPTL4, ANK2, ANKRD29, APLNR, AQP1, ARAP3, ARHGAP20, ARHGAP27, ARHGAP28, ARHGAP31, ARHGAP36, ARHGEF3, ARMC9, ARSB, ASAP1, ASCL1, ASIC4, ASL,
ASS1, ATP11A, ATP6V0A2, ATP7A, ATP8A1, B4GALT6, BAALC, BCL7A, BCOR, BDKRB2, BEGAIN, BHLHE40, BNIP3, BOC, BRINP1, BRINP2, BRSK2, BTG2, BZW2, CACNA2D1, CACNA2D2, CALM2, CAMK2N1, CAMK4, CBFA2T2,
CBLN2, CBLN4, CCBE1, CCDC68, CCL2, CCN1, CCNA1, CCND1, CCSER1, CD226, CD9, CDH24, CDHR1, CDK5R2, CDKL5, CDKN1B, CDKN1C, CEP44, CGN, CHGA, CHGB, CHRFAM7A, CHRM2, CHRNA7, CHST11,
CHST15, CITED1, CMKLR1, CNKSR3, CNN2, CNP, CNR1, CNTN1, CNTN4, CNTN6, CNTNAP4, COL11A1, COL22A1, COL23A1, COL26A1, COLEC11, COLQ, COP1, COQ8A, CPED1, CPLX2, CPPED1, CRABP2, CRACDL, CRCP,
CREB3L2, CREB5, CREM, CRISPLD1, CRLF1, CRYGC, CRYM, CSRNP3, CTSB, CTSH, CXCR4, CYP26A1, CYP26B1, CYRIA, DACT3, DAND5, DAPL1, DBNDD1, DCAF4, DCAF4L1, DCAF4L2, DCC, DCX, DHRS2, DHRS3,
DIO3, DISP3, DKK2, DLG2, DLK1, DNAJB5, DOK4, DONSON, DPP10, DPYSL3, DQX1, DRGX, DSEL, DUOX1, DUSP16, DUSP5, DUSP6, DUSP7, DYSF, ECEL1, EDEM1, EFNB2, EFR3A, EGFR, EGLN1,
EGLN3, EGR1, EHBP1L1, EIF4G2, ELMOD1, EMILIN3, EML6, ENC1, ENO1, ENPP2, EPAS1, EPHA10, EPHB3, ERI1, ERICH3, ETS1, EVX2, EXOC6B, EYA1, F2R, FAM107B, FAM124A, FAM162A, FAM222A, FAM43A,
FAM89A, FAT1, FAT3, FBLIM1, FBN1, FBXO32, FBXO8, FDFT1, FDX1, FGF14, FGFR4, FJX1, FLNB, FNDC5, FOSL2, FOXC1, FOXO3, FRAS1, FRMD4A, FRMD6, FZD7, GALNT13, GALNT6, GATA3, GATA4,
GBE1, GBX2, GCOM1, GDF15, GDF7, GLCCI1, GMPPA, GNAS, GNG11, GNG2, GNG8, GPC3, GPR19, GPR22, GPR35, GPR37, GPRC5A, GRIA2, GRIA4, GRID1, GRIK4, GRIN1, GRIP2, GRM8, GUCY1A1,
GXYLT1, HAND2, HDAC9, HES1, HEY1, HIC1, HIF1A, HIVEP2, HMCN2, HMGB2, HNRNPDL, HOXC5, HOXC6, HOXC8, HOXD1, HOXD10, HOXD11, HOXD3, HOXD4, HOXD8, HOXD9, HPCA, HRH3, HS6ST2, HSP90AA1,
HSP90AA4P, HSP90AB1, HSP90AB3P, HSPA12A, HSPA8, HTR2B, ICA1, ID4, IFT22, IGDCC4, IGF1R, IGF2, IGFBP3, IGFBP5, IGFBP6, IGSF1, IGSF11, IGSF21, INHBA, INSM2, ISL1, ISYNA1, ITGA1, ITGB5, ITPR1,
JADE2, JAKMIP1, JARID2, JUNB, KALRN, KANSL3, KAT6B, KBTBD11, KCNH1, KCNH6, KCNMA1, KCNQ2, KCTD12, KCTD7, KIT, KITLG, KIZ, KLHL17, KRT7, KRT80, LAMA3, LAMA4, LAMP5, LDHA, LDLRAD4,
LEPR, LGALS3BP, LGI4, LGR5, LHFPL2, LINGO2, LINGO4, LMO1, LMO4, LNPK, LONRF2, LPAR3, LPIN1, LRFN2, LRRC4, LRRN1, LRRN3, LTBP3, MAB21L1, MAP3K1, MAP3K21, MAPK15, MAPK4, MARCHF11, MCC,
MDGA1, METRN, METRNL, MFAP4, MFHAS1, MFSD6, MGLL, MID1, MID1IP1, MINDY2, MLLT3, MMP11, MMP15, MNMIP1, MPPED2, MSX2, MYADM, MYBBP1A, MYLK2, MYO7A, MYOF, MYZAP, NAP1L5, NAV1, NAV2,
NCAM2, NCKAP5, NCOA3, NCOA7, NCOR2, NEBL, NECAB2, NEDD9, NEFM, NEIL2, NELL1, NES, NFE2L3, NIPAL1, NNAT, NOMO1, NOMO2, NOMO3, NOS1, NOTCH2, NPPA, NPY, NR1D2, NR4A3, NRP1,
NSG2, NTNG1, NTNG2, NTRK2, ODC1, OSBPL10, OSBPL8, OTUD1, P4HA1, PALS2, PAPPA2, PBX1, PCDH1, PCDH10, PCGF5, PCSK6, PDE3A, PDE4B, PDK1, PDZD2, PDZRN3, PEAR1, PEG10, PFKFB3, PFKFB4,
PGK1, PGM1, PHOX2B, PI15, PIK3AP1, PIK3CD, PKM, PLAT, PLCXD3, PLD6, PLEKHA2, PLEKHA6, PLIN5, PLK2, PLPP3, PLPPR4, PLXNA2, PLXNA4, PLXNB1, PODXL, POLR2M, POU2AF2, POU2AF3, POU3F3, PPARD,
PPFIA4, PPFIBP1, PPM1L, PPP1R1B, PPP1R3B, PRCP, PRICKLE1, PRKACA, PRKCA, PRKCH, PROX1, PRR16, PRSS12, PSD3, PTEN, PTGER3, PTGIR, PTPRD, PTPRG, PTPRH, PTPRK, PTPRM, PTPRU, PWWP3A, QPRT,
RAB20, RAB27B, RAB3IL1, RAI14, RAMP1, RAP2A, RARA, RARB, RASA4, RASA4B, RASSF3, RBFOX1, RBP1, RDH10, REG3G, RELN, RERG, RET, RETREG1, RGS16, RGS2, RGS4, RGS8, RIMBP2, RIMS3,
RIOK1, RIPOR3, RND3, RNF112, RNPEP, RORB, RPH3A, RPS6KA2, RTL1, SAMD11, SAMD9L, SBDS, SCD, SCG2, SCN9A, SCUBE1, SDC2, SEMA3C, SEMA5B, SEMA6A, SEMA6D, SEPTIN3, SERPINE1, SERTAD4, SERTM1,
SEZ6L, SFMBT2, SGK1, SH2B3, SH3BP4, SH3TC1, SHB, SIPA1, SIX3, SKAP2, SKIDA1, SKIL, SLC10A4, SLC12A7, SLC29A1, SLC30A3, SLC30A4, SLC35D3, SLC35F3, SLC37A3, SLC41A2, SLC4A8, SLC6A15, SLC6A17, SLC7A2,
SLC8A1, SLIT2, SLITRK6, SMAD3, SNAI2, SNAP91, SNAPC1, SNCAIP, SOCS6, SORBS2, SORD, SOX11, SPAG4, SPATA13, SPINK5, SPOCK1, SPRY1, SPRY2, SREBF1, SRRM4, SSTR2, ST6GALNAC5, STAC, STMN2, STUM,
SULF2, SYNJ2, SYT7, SYT9, SYTL2, TACC2, TAGLN, TBC1D30, TBC1D4, TCF7, TENM3, TFAP2B, TFAP2E, TFPI2, TGM2, THSD4, THSD7A, TLE1, TLE3, TLE4, TLN2, TLX2, TMC6, TMEM100, TMEM132B,
TMEM215, TMEM26, TMEM87B, TMSB4X, TNC, TNFRSF19, TNFRSF21, TNR, TNS3, TOMM20, TOX, TOX2, TP53INP2, TPI1, TPPP, TPST1, TRAF3IP2, TRAPPC8, TRIM67, TSHZ3, TSPAN18, TUBB, TWNK, TXK, UBE2QL1,
UNC5A, UNC5D, VANGL1, VGF, VIM, VPS13D, VSNL1, VSTM2A, VWA5B2, WNT5B, WSCD2, XYLT1, ZAR1, ZBTB7C, ZCCHC24, ZDHHC11, ZDHHC11B, ZFHX4, ZNF365, ZNF503, ZNF704, ZNF804A

Study: PMC5303304
